# NCOR1 (nuclear receptor corepressor 1) (part 1 of 7)

Organism: Homo sapiens
Source: GTRD 20.06
Method: at least one ChIP-seq meta-cluster of the factor in the promoter, -1000 to +100 bp from the transcription start site

Bound genes (19580):
A1BG, A1BG-AS1, A2M-AS1, AAAS, AACS, AADAC, AADACP1, AADAT, AAGAB, AAK1, AAMDC, AAMP, AANAT, AAR2, AARS1, AARS2, AARSD1, AASDH, AASDHPPT, AASS, AATBC, AATF, ABALON, ABAT, ABCA1,
ABCA11P, ABCA15P, ABCA17P, ABCA2, ABCA3, ABCA4, ABCA5, ABCA7, ABCA9, ABCB10, ABCB4, ABCB6, ABCB7, ABCB8, ABCB9, ABCC1, ABCC10, ABCC13, ABCC2, ABCC3, ABCC4, ABCC5, ABCC5-AS1, ABCC8, ABCD2,
ABCD3, ABCD4, ABCE1, ABCF1, ABCF2, ABCF3, ABCG1, ABCG2, ABHD1, ABHD10, ABHD11, ABHD12, ABHD13, ABHD14A, ABHD14A-ACY1, ABHD14B, ABHD15, ABHD16A, ABHD17A, ABHD17B, ABHD17C, ABHD18, ABHD2, ABHD3, ABHD4,
ABHD5, ABHD6, ABHD8, ABI1, ABI2, ABITRAM, ABL1, ABL2, ABLIM1, ABLIM2, ABLIM3, ABR, ABRACL, ABRAXAS1, ABRAXAS2, ABT1, ABTB1, ABTB2, ABTB3, AC000067.1, AC000068.2, AC000123.1, AC001226.1, AC002310.2, AC002310.4,
AC002401.3, AC002456.1, AC002470.1, AC002550.1, AC003102.1, AC003991.1, AC004023.1, AC004053.1, AC004069.1, AC004156.1, AC004160.1, AC004233.1, AC004233.2, AC004233.3, AC004241.3, AC004241.4, AC004449.1, AC004466.2, AC004477.3, AC004584.3, AC004594.1, AC004637.1, AC004702.1, AC004771.3, AC004771.4,
AC004803.1, AC004832.4, AC004839.2, AC004854.2, AC004870.2, AC004895.1, AC004948.1, AC005013.1, AC005225.2, AC005229.4, AC005256.1, AC005277.1, AC005280.1, AC005288.1, AC005304.1, AC005306.1, AC005307.1, AC005323.1, AC005324.5, AC005329.3, AC005332.1, AC005332.4, AC005342.1, AC005342.2, AC005381.1,
AC005486.1, AC005523.1, AC005537.1, AC005540.1, AC005606.2, AC005614.1, AC005616.1, AC005618.2, AC005632.3, AC005696.1, AC005759.1, AC005779.2, AC005785.1, AC005786.2, AC005828.3, AC005828.4, AC005828.5, AC005840.2, AC005920.1, AC005920.4, AC005921.2, AC005944.1, AC006003.1, AC006026.3, AC006033.2,
AC006076.1, AC006111.1, AC006148.1, AC006159.1, AC006238.1, AC006249.1, AC006299.1, AC006449.1, AC006449.6, AC006450.2, AC006483.2, AC006504.7, AC006538.3, AC006547.2, AC006547.3, AC006557.3, AC006581.1, AC006946.3, AC007029.1, AC007036.3, AC007100.1, AC007218.1, AC007220.1, AC007250.1, AC007298.1,
AC007308.1, AC007375.3, AC007405.3, AC007463.1, AC007494.2, AC007546.1, AC007638.1, AC007656.2, AC007663.3, AC007686.3, AC007731.3, AC007795.1, AC007823.1, AC007834.1, AC007881.2, AC007881.3, AC007922.2, AC007938.3, AC007950.1, AC007950.2, AC007998.4, AC008033.3, AC008060.2, AC008083.3, AC008115.1,
AC008115.3, AC008115.4, AC008121.2, AC008125.1, AC008154.1, AC008154.2, AC008280.3, AC008403.3, AC008406.3, AC008438.2, AC008440.3, AC008443.3, AC008443.4, AC008543.4, AC008543.5, AC008572.1, AC008592.2, AC008608.2, AC008622.2, AC008627.1, AC008652.1, AC008667.3, AC008667.4, AC008686.1, AC008687.2,
AC008731.1, AC008734.2, AC008735.1, AC008735.2, AC008738.1, AC008738.2, AC008750.5, AC008760.2, AC008763.1, AC008764.6, AC008764.7, AC008780.1, AC008825.1, AC008875.1, AC008897.2, AC008906.2, AC008937.1, AC009061.1, AC009063.1, AC009065.7, AC009086.2, AC009087.1, AC009088.3, AC009093.2, AC009093.4,
AC009097.2, AC009097.3, AC009097.4, AC009118.2, AC009126.1, AC009133.2, AC009133.4, AC009137.2, AC009163.6, AC009163.7, AC009269.5, AC009271.1, AC009292.2, AC009305.1, AC009309.1, AC009365.4, AC009403.2, AC009495.3, AC009505.1, AC009509.2, AC009511.2, AC009542.1, AC009560.1, AC009570.1, AC009630.2,
AC009686.1, AC009704.2, AC009720.1, AC009812.1, AC009831.1, AC009948.3, AC009950.1, AC009961.1, AC010099.4, AC010163.2, AC010198.1, AC010205.1, AC010267.1, AC010271.2, AC010319.3, AC010327.5, AC010333.3, AC010336.1, AC010336.2, AC010387.1, AC010451.2, AC010486.2, AC010487.3, AC010504.1, AC010530.1,
AC010654.1, AC010719.1, AC010761.2, AC010761.5, AC010761.6, AC010913.1, AC010976.1, AC010997.3, AC011257.1, AC011284.1, AC011363.1, AC011396.1, AC011445.2, AC011450.1, AC011455.1, AC011466.1, AC011468.3, AC011479.3, AC011491.3, AC011498.1, AC011498.3, AC011500.3, AC011611.2, AC011731.1, AC011747.2,
AC011815.1, AC011840.3, AC012055.2, AC012150.1, AC012307.1, AC012313.7, AC012313.9, AC012317.1, AC012358.3, AC012363.1, AC012368.1, AC012508.2, AC012560.1, AC012615.1, AC012615.2, AC012615.4, AC012640.1, AC012640.3, AC012676.3, AC013356.2, AC013394.1, AC013403.2, AC013546.1, AC013549.3, AC013553.3,
AC013565.3, AC013726.1, AC013731.1, AC015712.1, AC015795.1, AC015802.4, AC015802.5, AC015813.1, AC015813.4, AC015819.2, AC015849.2, AC015853.2, AC015871.4, AC015878.2, AC015908.4, AC015909.3, AC015912.3, AC015917.2, AC015987.1, AC016027.1, AC016257.1, AC016405.2, AC016542.1, AC016687.2, AC016722.1,
AC016738.1, AC016745.2, AC016773.1, AC016831.1, AC016876.3, AC016999.1, AC017083.1, AC017104.1, AC017116.1, AC018450.1, AC018495.1, AC018521.7, AC018653.1, AC018653.3, AC018690.1, AC018697.1, AC018761.2, AC018761.3, AC018904.2, AC018926.2, AC019131.1, AC019193.2, AC019254.1, AC019254.2, AC019257.2,
AC019349.1, AC020656.2, AC020659.2, AC020661.2, AC020703.1, AC020743.2, AC020765.2, AC020900.1, AC020910.5, AC020922.4, AC020978.4, AC021016.3, AC021087.4, AC021146.12, AC021188.1, AC021491.4, AC021549.1, AC021594.1, AC021594.2, AC021678.2, AC022007.1, AC022098.2, AC022098.4, AC022146.2, AC022148.1,
AC022154.1, AC022182.1, AC022182.2, AC022196.1, AC022296.4, AC022364.1, AC022400.4, AC022509.3, AC022509.4, AC022613.2, AC022784.3, AC022884.1, AC023389.1, AC023442.2, AC023509.3, AC023595.1, AC023790.2, AC023794.5, AC023824.1, AC024267.6, AC024361.3, AC024559.1, AC024575.1, AC024610.2, AC024614.2,
AC024651.2, AC024909.1, AC025031.4, AC025048.1, AC025154.1, AC025244.1, AC025262.1, AC025265.2, AC025278.1, AC025287.2, AC025442.1, AC025754.1, AC025766.1, AC026124.2, AC026191.1, AC026202.2, AC026202.3, AC026401.2, AC026471.1, AC026471.5, AC026495.1, AC026691.1, AC026726.1, AC026770.1, AC026780.1,
AC026803.2, AC027031.1, AC027031.2, AC027088.1, AC027279.2, AC027307.1, AC027449.1, AC027601.3, AC027601.4, AC027644.3, AC027702.1, AC027801.3, AC032011.1, AC034102.3, AC034102.4, AC034102.6, AC040904.1, AC040914.1, AC048341.2, AC051619.4, AC051619.6, AC051619.7, AC051619.8, AC053503.5, AC062015.1,
AC063962.1, AC064801.1, AC064805.1, AC064807.3, AC064836.3, AC064871.2, AC064874.1, AC067750.1, AC067817.1, AC067930.1, AC068189.1, AC068205.1, AC068205.2, AC068389.2, AC068389.3, AC068418.1, AC068473.5, AC068580.1, AC068675.1, AC068700.1, AC068724.1, AC068790.3, AC068831.6, AC069120.1, AC069148.1,
AC069185.1, AC069209.1, AC069213.1, AC069287.3, AC069542.2, AC073046.1, AC073133.2, AC073263.2, AC073283.2, AC073314.1, AC073316.1, AC073333.1, AC073389.1, AC073508.3, AC073626.1, AC073842.2, AC073896.4, AC073957.1, AC074011.1, AC074029.3, AC074032.1, AC074044.1, AC074050.2, AC074194.1, AC074212.1,
AC074286.1, AC074327.1, AC078776.1, AC078795.1, AC078846.1, AC078850.2, AC078880.1, AC078883.2, AC078929.1, AC078962.1, AC078962.2, AC078962.3, AC079148.1, AC079171.1, AC079305.1, AC079305.3, AC079313.2, AC079322.1, AC079336.1, AC079380.1, AC079411.1, AC079447.1, AC079760.1, AC079779.1, AC079801.1,
AC080013.5, AC080129.1, AC082651.4, AC083801.2, AC083843.2, AC083880.1, AC083900.1, AC084018.1, AC084018.2, AC084030.1, AC084082.1, AC084125.1, AC084125.4, AC084211.1, AC084262.1, AC084291.1, AC084346.1, AC084757.4, AC084781.2, AC084809.1, AC084819.1, AC084864.1, AC084871.1, AC084879.2, AC087190.2,
AC087239.1, AC087276.2, AC087280.2, AC087362.1, AC087388.1, AC087393.2, AC087521.3, AC087623.2, AC087749.2, AC087752.3, AC087893.2, AC089998.4, AC090049.1, AC090115.1, AC090116.1, AC090138.1, AC090360.1, AC090409.1, AC090502.2, AC090527.3, AC090559.2, AC090587.2, AC090589.2, AC090607.5, AC090617.1,
AC090630.1, AC090826.2, AC090844.2, AC090912.1, AC090948.2, AC090948.3, AC090970.2, AC090971.1, AC091045.1, AC091133.3, AC091179.1, AC091212.1, AC091271.1, AC091544.7, AC091564.2, AC091588.1, AC091820.2, AC091917.3, AC091965.1, AC091979.2, AC092068.1, AC092070.1, AC092112.1, AC092117.1, AC092119.3,
AC092120.1, AC092143.2, AC092162.2, AC092171.4, AC092295.1, AC092336.1, AC092468.1, AC092484.1, AC092546.1, AC092567.1, AC092675.1, AC092720.1, AC092802.3, AC092807.3, AC092811.1, AC092839.2, AC092868.2, AC092920.1, AC092941.1, AC092941.2, AC092944.1, AC093010.2, AC093152.1, AC093249.2, AC093388.1,
AC093424.1, AC093458.1, AC093459.1, AC093484.2, AC093484.4, AC093503.1, AC093512.1, AC093591.2, AC093620.1, AC093702.1, AC093726.1, AC093766.1, AC093864.1, AC093904.1, AC096536.2, AC096540.1, AC096559.1, AC096649.1, AC096677.2, AC096920.1, AC097641.2, AC098479.1, AC098850.2, AC098934.4, AC099329.1,
AC099343.2, AC099508.1, AC099524.1, AC099541.1, AC099676.1, AC099811.5, AC100778.1, AC100778.3, AC100791.1, AC100791.2, AC100793.2, AC100797.1, AC100801.1, AC100830.2, AC100835.1, AC100872.2, AC103591.3, AC103702.1, AC103724.3, AC103876.1, AC103952.1, AC104071.1, AC104119.1, AC104123.1, AC104187.1,
AC104233.1, AC104435.2, AC104461.1, AC104472.1, AC104506.1, AC104521.1, AC104534.1, AC104564.2, AC104564.3, AC104662.2, AC104667.1, AC104695.4, AC104823.1, AC104984.1, AC105020.6, AC105105.1, AC105137.2, AC105177.1, AC105429.1, AC105935.1, AC106028.2, AC106037.2, AC106037.3, AC106886.3, AC107294.1,
AC107294.3, AC107373.2, AC107884.2, AC107976.1, AC108002.1, AC108037.1, AC108134.2, AC108136.1, AC108142.1, AC108472.1, AC108488.1, AC108516.1, AC109495.1, AC109597.2, AC110285.5, AC110285.6, AC110767.1, AC110769.2, AC111149.2, AC111170.1, AC111194.1, AC112219.2, AC112220.2, AC112236.2, AC112484.1,
AC112721.2, AC112907.1, AC112907.3, AC113331.1, AC113361.1, AC113398.2, AC114271.1, AC114401.1, AC114488.3, AC114489.1, AC114803.1, AC114939.1, AC114956.1, AC114956.3, AC115618.1, AC116021.1, AC116025.2, AC116036.2, AC116616.1, AC117394.2, AC117498.1, AC117944.1, AC118553.1, AC118755.2, AC119396.1,
AC119427.1, AC120024.1, AC120114.2, AC120498.9, AC121338.2, AC121761.2, AC121764.1, AC122129.2, AC122719.2, AC123595.1, AC123595.2, AC123912.2, AC124067.4, AC124276.1, AC124283.1, AC124283.3, AC124861.1, AC125494.1, AC125494.3, AC125603.3, AC126696.1, AC126773.6, AC127002.2, AC127024.2, AC127029.2,
AC127496.2, AC127496.5, AC128709.1, AC129807.1, AC130343.2, AC131159.1, AC131159.2, AC131212.1, AC131235.3, AC131934.1, AC132872.1, AC132872.2, AC132872.3, AC133065.1, AC133550.3, AC133552.5, AC133919.2, AC134043.2, AC134312.4, AC134349.1, AC134682.1, AC134772.1, AC135048.2, AC135048.3, AC135050.1,
AC135050.5, AC135166.1, AC135178.4, AC135782.3, AC136431.1, AC137579.1, AC137590.2, AC137630.3, AC138123.1, AC138207.4, AC138932.5, AC139149.1, AC139493.2, AC139530.1, AC139887.3, AC142472.1, AC144450.1, AC144831.1, AC144836.1, AC145207.1, AC145207.2, AC145207.7, AC145285.3, AC145285.6, AC148477.2,
AC211433.2, AC211476.2, AC217774.2, AC231533.1, AC233280.1, AC233992.1, AC233992.3, AC239803.1, AC242426.2, AC242426.3, AC243571.2, AC243585.2, AC243829.1, AC243960.1, AC244090.3, AC244250.1, AC244453.2, AC245014.1, AC245052.1, AC245140.2, AC245187.2, AC245427.1, AC245884.8, AC246785.3, AC254633.1,
ACAA1, ACAA2, ACACA, ACACB, ACAD10, ACAD11, ACAD8, ACAD9, ACADL, ACADM, ACADS, ACADSB, ACADVL, ACAP1, ACAP2, ACAP3, ACAT1, ACAT2, ACBD3, ACBD4, ACBD5, ACCS, ACD, ACE, ACE2,
ACE2-DT, ACER2, ACER3, ACHE, ACIN1, ACKR2, ACKR3, ACLY, ACO1, ACO2, ACOT1, ACOT11, ACOT13, ACOT2, ACOT7, ACOT8, ACOT9, ACOX1, ACOX2, ACOX3, ACOXL, ACP1, ACP2, ACP3, ACP5,
ACP6, ACRBP, ACSBG1, ACSF2, ACSF3, ACSL1, ACSL3, ACSL4, ACSL5, ACSL6, ACSM1, ACSM3, ACSM6, ACSS1, ACSS2, ACSS3, ACTA2, ACTB, ACTC1, ACTG1, ACTG1P25, ACTG2, ACTL6A, ACTMAP, ACTN1,
ACTN1-DT, ACTN2, ACTN3, ACTN4, ACTR10, ACTR1A, ACTR1B, ACTR2, ACTR3, ACTR3B, ACTR3C, ACTR6, ACTR8, ACVR1, ACVR1B, ACVR1C, ACVR2A, ACVR2B, ACVR2B-AS1, ACVRL1, ACY1, ACY3, ACYP1, ACYP2, AD000671.3,
ADA, ADA2, ADAD2-AS1, ADAM10, ADAM12, ADAM15, ADAM17, ADAM22, ADAM23, ADAM28, ADAM32, ADAM9, ADAMTS1, ADAMTS10, ADAMTS15, ADAMTS17, ADAMTS18, ADAMTS19, ADAMTS20, ADAMTS3, ADAMTS4, ADAMTS6, ADAMTS7P4, ADAMTSL1, ADAMTSL4,
ADAMTSL5, ADAP1, ADAP2, ADAR, ADARB1, ADARB2, ADARB2-AS1, ADAT1, ADAT2, ADAT3, ADCK1, ADCK2, ADCK5, ADCY1, ADCY3, ADCY4, ADCY6, ADCY6-DT, ADCY7, ADD1, ADD2, ADD3, ADD3-AS1, ADGRA1, ADGRA2,
ADGRA3, ADGRB2, ADGRB3, ADGRD1, ADGRE1, ADGRE2, ADGRE3, ADGRE5, ADGRF3, ADGRF5, ADGRG1, ADGRG3, ADGRG5, ADGRG6, ADGRG7, ADGRL1, ADGRL1-AS1, ADGRL3, ADGRV1, ADH1C, ADH5, ADHFE1, ADI1, ADIPOR1, ADIPOR2,
ADISSP, ADK, ADM, ADNP, ADNP-AS1, ADNP2, ADO, ADORA1, ADORA3, ADPGK, ADPRHL1, ADPRM, ADPRS, ADRA1D, ADRA2A, ADRM1, ADSL, ADSS1, ADSS2, ADTRP, AEBP1, AEBP2, AEN, AF064858.3, AF064860.2,
AF106564.1, AF111167.1, AF129075.2, AF129408.1, AF213884.3, AF241728.1, AFAP1L2, AFDN, AFF1, AFF3, AFF4, AFF4-DT, AFG1L, AFG2A, AFG2B, AFG3L1P, AFG3L2, AFM, AFMID, AFP, AFTPH, AGA, AGAP1, AGAP1-IT1, AGAP2,
AGAP3, AGAP4, AGAP6, AGBL1, AGBL2, AGBL4, AGBL5, AGBL5-AS1, AGER, AGFG2, AGGF1, AGK, AGK-DT, AGL, AGMAT, AGMO, AGO1, AGO2, AGO3, AGO4, AGPAT1, AGPAT2, AGPAT3, AGPAT4, AGPAT4-IT1,
AGPAT5, AGPS, AGPS-DT, AGRN, AGT, AGTR1, AGTRAP, AGXT, AGXT2, AHCTF1, AHCY, AHCYL1, AHCYL2, AHDC1, AHI1, AHI1-DT, AHNAK, AHNAK2, AHR, AHRR, AHSA1, AHSA2P, AHSG, AHSP, AIDA,
AIF1, AIF1L, AIFM1, AIFM2, AIG1, AIM2, AIMP1, AIMP2, AIP, AIRIM, AJ003147.1, AJ009632.2, AJUBA, AK1, AK2, AK3, AK4, AK5, AK6, AK7, AK8, AK9, AKAP1, AKAP1-DT, AKAP10,
AKAP11, AKAP12, AKAP13, AKAP17A, AKAP19, AKAP2, AKAP3, AKAP6, AKAP7, AKAP8, AKAP8L, AKAP9, AKIP1, AKIRIN1, AKIRIN2, AKNA, AKNAD1, AKR1A1, AKR1B1, AKR1C1, AKR1C2, AKR1C3, AKR1C4, AKR1C8, AKR1D1,
AKR7A2, AKT1, AKT1S1, AKT2, AKT3, AKTIP, AL008635.1, AL008638.4, AL008719.1, AL008729.2, AL009181.1, AL020996.1, AL020997.2, AL021578.1, AL021878.2, AL022157.1, AL022313.2, AL022318.1, AL022328.3, AL022396.1, AL023803.3, AL023806.1, AL023881.1, AL024497.1, AL031056.1,
AL031123.2, AL031274.1, AL031280.1, AL031432.3, AL031600.2, AL031665.2, AL031666.3, AL031667.3, AL031710.2, AL031767.1, AL031772.1, AL031848.2, AL031985.3, AL033379.1, AL033528.2, AL033539.1, AL034349.1, AL034374.1, AL034428.1, AL034548.1, AL035420.3, AL035541.1, AL035701.1, AL049552.1, AL049597.2,
AL049780.1, AL049780.2, AL049796.1, AL050343.3, AL050403.2, AL050404.1, AL078581.4, AL080276.2, AL080317.1, AL109614.1, AL109811.4, AL109945.1, AL117332.1, AL117348.1, AL117379.1, AL118522.1, AL118558.3, AL121578.3, AL121672.1, AL121672.3, AL121761.1, AL121790.2, AL121829.2, AL121845.4, AL121906.2,
AL121929.1, AL121944.1, AL121970.1, AL121992.2, AL132711.1, AL132712.1, AL132801.1, AL132857.1, AL133255.1, AL133268.2, AL133297.1, AL133299.1, AL133343.1, AL133346.1, AL133353.1, AL133453.1, AL133499.1, AL133551.1, AL135818.2, AL135905.1, AL136115.1, AL136115.2, AL136141.1, AL136172.1, AL136301.1,
AL136309.4, AL136361.1, AL136376.1, AL136982.7, AL137060.3, AL137141.1, AL137784.2, AL137796.1, AL137798.1, AL137802.2, AL137856.1, AL138760.1, AL138762.1, AL138767.1, AL138831.1, AL138831.2, AL138885.2, AL138966.2, AL138995.1, AL139035.1, AL139099.2, AL139099.4, AL139118.1, AL139120.1, AL139237.1,
AL139246.4, AL139246.5, AL139286.2, AL139288.1, AL139412.1, AL139424.1, AL157373.2, AL157400.3, AL157400.5, AL157414.1, AL157762.1, AL157813.1, AL157831.2, AL157834.1, AL157888.1, AL157904.1, AL157937.1, AL158055.1, AL158071.4, AL158147.1, AL158151.3, AL158152.2, AL158211.3, AL158832.1, AL158835.2,
AL158847.1, AL160004.1, AL160006.1, AL160290.1, AL160291.1, AL160408.2, AL161638.1, AL161668.1, AL161669.1, AL161729.2, AL161756.1, AL161785.3, AL161937.1, AL161938.1, AL162171.1, AL162231.2, AL162253.1, AL162258.2, AL162311.3, AL162497.1, AL162591.2, AL162595.2, AL162713.1, AL163953.1, AL352984.1,
AL353581.1, AL353708.1, AL353708.3, AL353771.1, AL353801.3, AL353803.4, AL354726.1, AL354811.1, AL354836.1, AL354892.1, AL354919.2, AL355001.2, AL355075.3, AL355075.4, AL355112.1, AL355297.2, AL355297.3, AL355303.1, AL355472.2, AL355482.1, AL355497.2, AL355581.1, AL355803.1, AL356017.1, AL356309.1,
AL356310.1, AL356414.1, AL356441.1, AL356488.2, AL356859.1, AL357033.3, AL357078.1, AL357140.2, AL357314.1, AL358472.4, AL358473.1, AL358613.2, AL358790.1, AL358933.1, AL359182.1, AL359232.1, AL359258.2, AL359397.1, AL359636.1, AL359710.1, AL359711.2, AL359792.1, AL359878.1, AL360012.1, AL360093.1,
AL360270.3, AL365184.1, AL365295.1, AL365356.3, AL365356.4, AL365436.2, AL390294.1, AL390760.1, AL390816.1, AL391001.1, AL391069.3, AL391262.1, AL391422.2, AL391834.2, AL392023.1, AL392046.1, AL392086.1, AL392172.1, AL442128.2, AL445123.1, AL445183.1, AL445248.1, AL445307.1, AL445309.1, AL445490.1,
AL445645.1, AL445685.1, AL449266.1, AL450306.1, AL450344.3, AL450345.1, AL450468.2, AL450992.1, AL451042.1, AL451069.2, AL451085.1, AL512288.1, AL512380.2, AL512444.1, AL512598.1, AL512604.3, AL512625.2, AL513165.1, AL513211.1, AL513320.1, AL513327.3, AL583722.1, AL583722.2, AL583722.4, AL589765.7,
AL589935.1, AL590408.1, AL590483.1, AL590648.2, AL590666.3, AL590705.1, AL590714.1, AL590787.1, AL591845.1, AL591926.5, AL592071.1, AL592166.1, AL592295.4, AL592309.2, AL592430.1, AL592431.1, AL592431.2, AL592494.2, AL596094.1, AL596244.1, AL596247.1, AL596442.2, AL603832.1, AL603840.1, AL606468.1,
AL606491.1, AL606970.1, AL627171.1, AL645608.1, AL645608.2, AL645608.8, AL645924.1, AL645939.4, AL645941.1, AL662791.1, AL662797.1, AL662844.3, AL662844.4, AL662884.1, AL663074.1, AL669970.2, AL671710.1, AL683813.1, AL691403.2, AL691432.2, AL691482.3, AL731577.1, AL731577.2, AL732314.4, AL732314.6,
AL807740.1, AL807752.3, AL807757.2, ALAD, ALAS1, ALCAM, ALDH16A1, ALDH18A1, ALDH1A1, ALDH1A2, ALDH1A3-AS1, ALDH2, ALDH3A1, ALDH3A2, ALDH3B1, ALDH3B2, ALDH4A1, ALDH5A1, ALDH6A1, ALDH7A1, ALDH9A1, ALDOA, ALDOC, ALG1, ALG10,
ALG10B, ALG11, ALG13, ALG14, ALG1L2, ALG2, ALG3, ALG5, ALG6, ALG8, ALG9, ALKBH1, ALKBH2, ALKBH3, ALKBH3-AS1, ALKBH4, ALKBH5, ALKBH6, ALKBH7, ALKBH8, ALOX5, ALOX5AP, ALOXE3, ALPI, ALPK1,
ALS2, ALS2CL, ALX4, ALYREF, AMACR, AMBP, AMBRA1, AMD1, AMDHD1, AMDHD2, AMER1, AMIGO2, AMIGO3, AMMECR1, AMMECR1L, AMN, AMN1, AMN1-AS1, AMOTL1, AMOTL2, AMPD2, AMPD3, AMPH, AMT, AMZ1,
AMZ2, AMZ2P1, ANAPC1, ANAPC10, ANAPC11, ANAPC13, ANAPC15, ANAPC16, ANAPC2, ANAPC4, ANAPC5, ANAPC7, ANG, ANGEL1, ANGEL2, ANGPT1, ANGPTL4, ANGPTL6, ANGPTL8, ANK1, ANK2, ANK3, ANKDD1B, ANKEF1, ANKFN1,
ANKFY1, ANKH, ANKHD1, ANKHD1-DT, ANKHD1-EIF4EBP3, ANKIB1, ANKLE1, ANKLE2, ANKMY1, ANKMY2, ANKRA2, ANKRD1, ANKRD10, ANKRD11, ANKRD11-AS2, ANKRD12, ANKRD13A, ANKRD13B, ANKRD13C, ANKRD13C-DT, ANKRD13D, ANKRD16, ANKRD17, ANKRD17-DT, ANKRD19P,
ANKRD2, ANKRD20A8P, ANKRD22, ANKRD23, ANKRD24, ANKRD26, ANKRD27, ANKRD28, ANKRD29, ANKRD31, ANKRD33BP1, ANKRD34A, ANKRD34C-AS1, ANKRD35, ANKRD36, ANKRD36B, ANKRD36BP2, ANKRD37, ANKRD39, ANKRD40, ANKRD40CL, ANKRD42, ANKRD42-DT, ANKRD44, ANKRD46,
ANKRD49, ANKRD50, ANKRD53, ANKRD54, ANKRD55, ANKRD55-AS1, ANKRD6, ANKRD7, ANKS1A, ANKS1B, ANKS3, ANKS4B, ANKS6, ANKUB1, ANKZF1, ANLN, ANO10, ANO2, ANO3, ANO6, ANO7, ANO8, ANP32A, ANP32B, ANP32E,
ANPEP, ANTKMT, ANTXR2, ANTXRL, ANXA11, ANXA2, ANXA2R, ANXA2R-AS1, ANXA4, ANXA5, ANXA6, ANXA7, ANXA8L1, ANXA9, AOAH, AOC4P, AOPEP, AOX2P, AP000347.2, AP000350.5, AP000431.2, AP000470.1, AP000474.1, AP000547.3, AP000640.1,
AP000692.2, AP000721.2, AP000769.2, AP000781.1, AP000786.1, AP000892.1, AP000894.4, AP000936.1, AP000944.1, AP001007.3, AP001025.1, AP001033.2, AP001046.1, AP001062.2, AP001099.1, AP001107.2, AP001107.3, AP001107.4, AP001107.5, AP001160.2, AP001160.3, AP001178.1, AP001189.3, AP001189.4, AP001189.5,
AP001208.1, AP001266.2, AP001267.1, AP001267.2, AP001267.4, AP001269.4, AP001363.2, AP001381.1, AP001412.1, AP001432.1, AP001437.1, AP001469.1, AP001469.2, AP001469.3, AP001596.1, AP001625.2, AP001628.1, AP001781.1, AP001893.3, AP001972.4, AP002358.1, AP002433.1, AP002478.2, AP002761.4, AP002812.3,
AP002815.1, AP002893.1, AP003027.1, AP003064.2, AP003068.1, AP003068.3, AP003071.3, AP003096.1, AP003119.1, AP003119.3, AP003128.1, AP003174.1, AP003306.1, AP003306.2, AP003354.2, AP003392.4, AP003396.3, AP003419.2, AP003419.3, AP003498.1, AP003550.1, AP003555.2, AP004550.1, AP004609.1, AP004609.3,
AP005137.2, AP005262.2, AP005264.1, AP005273.1, AP005329.2, AP005329.3, AP005432.2, AP005482.2, AP005899.1, AP006621.1, AP006621.4, AP006748.1, AP007216.1, AP1AR, AP1B1, AP1G1, AP1G2, AP1G2-AS1, AP1M1, AP1S1, AP1S2, AP1S3, AP2A1, AP2A2, AP2B1,
AP2M1, AP2S1, AP3B1, AP3B2, AP3D1, AP3M1, AP3M2, AP3S1, AP3S2, AP4B1, AP4E1, AP4M1, AP4S1, AP5M1, AP5S1, AP5Z1, APAF1, APBA1, APBA2, APBA3, APBB1, APBB1IP, APBB2, APBB3, APC,
APC2, APCDD1, APEH, APELA, APEX1, APEX2, APH1A, APH1B, API5, APIP, APLF, APLNR, APLP1, APLP2, APMAP, APOA1, APOA2, APOA5, APOB, APOBEC3C, APOBEC3D, APOBEC3H, APOBR, APOC1, APOC2,
APOC3, APOC4, APOD, APOE, APOH, APOL2, APOL3, APOL4, APOL6, APOLD1, APOLTP, APOM, APOO, APOOL, APP, APP-DT, APPBP2, APPL1, APPL2, APRT, APTR, APTX, AQP1, AQP10, AQP11,
AQP3, AQP4-AS1, AQP5, AQP5-AS1, AQP6, AQP7, AQP8, AQR, ARAF, ARAP1, ARAP2, ARAP2-AS1, ARAP3, ARB2A, ARC, ARCN1, AREG, AREL1, ARF1, ARF3, ARF4, ARF5, ARF6, ARFGAP1, ARFGAP2,
ARFGAP3, ARFGEF1, ARFGEF2, ARFGEF3, ARFIP1, ARFIP2, ARFRP1, ARG2, ARGLU1, ARHGAP1, ARHGAP11A, ARHGAP11B-DT, ARHGAP12, ARHGAP15, ARHGAP18, ARHGAP19, ARHGAP19-SLIT1, ARHGAP21, ARHGAP22, ARHGAP24, ARHGAP25, ARHGAP26, ARHGAP27, ARHGAP27P1-BPTFP1-KPNA2P3, ARHGAP28,
ARHGAP29, ARHGAP29-AS1, ARHGAP30, ARHGAP31, ARHGAP31-AS1, ARHGAP32, ARHGAP4, ARHGAP40, ARHGAP42, ARHGAP44, ARHGAP44-AS1, ARHGAP45, ARHGAP5, ARHGAP6, ARHGAP9, ARHGDIA, ARHGDIB, ARHGDIG, ARHGEF1, ARHGEF10, ARHGEF10L, ARHGEF11, ARHGEF12, ARHGEF16, ARHGEF17,
ARHGEF18, ARHGEF19, ARHGEF2, ARHGEF2-AS1, ARHGEF2-AS2, ARHGEF25, ARHGEF26, ARHGEF26-AS1, ARHGEF28, ARHGEF3, ARHGEF37, ARHGEF38, ARHGEF39, ARHGEF4, ARHGEF4-AS1, ARHGEF6, ARHGEF7, ARHGEF9, ARID1A, ARID1B, ARID2, ARID3A, ARID3B, ARID3C, ARID4A,
ARID4B, ARID5A, ARID5B, ARIH1, ARIH2, ARIH2OS, ARK2C, ARK2N, ARL1, ARL10, ARL11, ARL13B, ARL14, ARL14EP, ARL14EPL, ARL14EPP1, ARL15, ARL16, ARL2, ARL2-SNX15, ARL2BP, ARL3, ARL4A, ARL4C, ARL4D,
ARL5A, ARL5AP3, ARL5B, ARL5C, ARL6, ARL6IP1, ARL6IP4, ARL6IP5, ARL6IP6, ARL8B, ARL9, ARLN, ARLNC1, ARMC1, ARMC10, ARMC12, ARMC2, ARMC5, ARMC6, ARMC7, ARMC8, ARMC9, ARMCX2, ARMCX3, ARMCX4,
ARMH1, ARMH3, ARMH4, ARNT, ARNT2, ARNT2-DT, ARPC1A, ARPC1B, ARPC2, ARPC3, ARPC4, ARPC4-TTLL3, ARPC5, ARPC5L, ARPIN, ARPIN-AP3S2, ARPP19, ARRB1, ARRB2, ARRDC1, ARRDC1-AS1, ARRDC2, ARRDC3, ARRDC3-AS1, ARRDC4,
ARSA, ARSB, ARSD, ARSF, ARSG, ARSI, ARSJ, ARSK, ART3, ART4, ART5, ARTN, ARV1, ARVCF, ASAH1, ASAH2, ASAH2B, ASAP1, ASAP2, ASAP3, ASB1, ASB13, ASB15-AS1, ASB16-AS1, ASB2,
ASB6, ASB7, ASB8, ASCC1, ASCC2, ASCC3, ASCL2, ASCL5, ASF1A, ASF1B, ASGR1, ASH1L, ASH2L, ASIC1, ASIC3, ASIC4, ASL, ASMER1, ASNS, ASNSD1, ASPG, ASPH, ASPHD1, ASPHD2, ASPM,
ASPSCR1, ASRGL1, ASS1, ASTE1, ASTN2, ASXL1, ASXL2, ASXL3, ATAD1, ATAD2, ATAD2B, ATAD3A, ATAD3B, ATAD3C, ATAD5, ATAT1, ATCAY, ATE1, ATF1, ATF2, ATF3, ATF4, ATF5, ATF6, ATF6-DT,
ATF6B, ATF7, ATF7-NPFF, ATF7IP, ATF7IP2, ATG10, ATG101, ATG12, ATG13, ATG14, ATG16L1, ATG16L2, ATG2A, ATG3, ATG4A, ATG4B, ATG4C, ATG4D, ATG5, ATG7, ATG9A, ATG9B, ATIC, ATL1, ATL2,
ATL3, ATM, ATMIN, ATN1, ATOH1, ATOH7, ATOH8, ATOSA, ATOSB, ATOX1, ATP10B, ATP10D, ATP11A, ATP11B, ATP11C, ATP13A1, ATP13A2, ATP13A3, ATP13A4, ATP13A5, ATP1A1, ATP1A1-AS1, ATP1A2, ATP1A3, ATP1B1,
ATP1B2, ATP1B3, ATP23, ATP2A2, ATP2A3, ATP2B1, ATP2B1-AS1, ATP2B4, ATP2C1, ATP2C2, ATP5F1A, ATP5F1B, ATP5F1C, ATP5F1D, ATP5F1E, ATP5IF1, ATP5MC1, ATP5MC2, ATP5MC3, ATP5ME, ATP5MF, ATP5MF-PTCD1, ATP5MG, ATP5MJ, ATP5MK,
ATP5PB, ATP5PD, ATP5PF, ATP5PO, ATP6AP1, ATP6AP1-DT, ATP6V0A1, ATP6V0A2, ATP6V0B, ATP6V0C, ATP6V0CP3, ATP6V0D1, ATP6V0D1-DT, ATP6V0E1, ATP6V0E1P4, ATP6V0E2, ATP6V0E2-AS1, ATP6V1A, ATP6V1B1-AS1, ATP6V1B2, ATP6V1C1, ATP6V1C2, ATP6V1D, ATP6V1E1, ATP6V1E2,
ATP6V1F, ATP6V1FP1, ATP6V1G1, ATP6V1G2, ATP6V1G2-DDX39B, ATP6V1H, ATP7A, ATP7B, ATP8A1, ATP8A2, ATP8B1, ATP8B1-AS1, ATP8B2, ATP8B3, ATP8B4, ATP9A, ATP9B, ATPAF1, ATPAF2, ATPSCKMT, ATR, ATRAID, ATRN, ATRX, ATXN1,
ATXN10, ATXN1L, ATXN2, ATXN2L, ATXN3, ATXN7, ATXN7L1, ATXN7L2, ATXN7L3, ATXN7L3-AS1, ATXN7L3B, AUH, AUNIP, AUP1, AURKA, AURKAIP1, AURKB, AUTS2, AVIL, AVL9, AVPI1, AVPR1A, AVPR2, AWAT2, AXDND1,
AXIN1, AXIN2, AXL, AZGP1P1, AZI2, AZIN1, AZIN2, AZU1, B2M, B3GALNT2, B3GALT4, B3GALT6, B3GALT9, B3GAT1, B3GAT2, B3GAT3, B3GLCT, B3GNT2, B3GNT3, B3GNT4, B3GNT5, B3GNT8, B3GNT9, B3GNTL1P1, B4GALT1,
B4GALT1-AS1, B4GALT2, B4GALT3, B4GALT4, B4GALT5, B4GALT7, B4GAT1, B4GAT1-DT, B9D1, BAALC, BABAM1, BABAM2, BABAM2-AS2, BACC1, BACE1, BACE2, BACH2, BAD, BAG1, BAG2, BAG3, BAG4, BAG5, BAG6, BAHCC1,
BAHD1, BAIAP2, BAIAP2-DT, BAIAP2L1, BAIAP2L2, BAIAP3, BAK1, BALR6, BAMBI, BANF1, BANK1, BANP, BAP1, BARD1, BARX2, BATF2, BATF3, BAX, BAZ1A, BAZ1A-AS1, BAZ1B, BAZ2A, BAZ2B, BAZ2B-AS1, BBC3,
BBIP1, BBLN, BBOF1, BBOX1, BBS1, BBS10, BBS12, BBS2, BBS4, BBS5, BBS9, BBX, BCAM, BCAN, BCAN-AS2, BCAP29, BCAP31, BCAR1, BCAR3, BCAS1, BCAS2, BCAS3, BCAS4, BCAT1, BCAT2,
BCCIP, BCDIN3D, BCDIN3D-AS1, BCKDHA, BCKDHB, BCKDK, BCL10, BCL11A, BCL11B, BCL2, BCL2A1, BCL2L1, BCL2L11, BCL2L12, BCL2L13, BCL2L14, BCL2L2, BCL2L2-PABPN1, BCL3, BCL6, BCL6B, BCL7A, BCL7B, BCL7C, BCL9,
BCL9L, BCLAF1, BCOR, BCORL1, BCR, BCRP2, BCRP4, BCRP8, BCS1L, BCYRN1, BDH1, BDH2, BDKRB1, BDKRB2, BDNF-AS, BDP1, BECN1, BEND3, BEND6, BEST1, BEST3, BET1, BET1L, BEX1, BEX3,
BFAR, BFSP1, BFSP2-AS1, BHLHA15, BHLHE22, BHLHE40, BHLHE40-AS1, BHLHE41, BICD1, BICD2, BICDL1, BICDL2, BICRA, BICRA-AS2, BICRAL, BID, BIK, BIN1, BIN2, BIN3, BIRC2, BIRC3, BIRC5, BIRC6, BIRC7,
BISPR, BIVM, BKGD, BLCAP, BLM, BLMH, BLNK, BLOC1S1, BLOC1S2, BLOC1S3, BLOC1S4, BLOC1S5, BLOC1S5-TXNDC5, BLOC1S6, BLTP1, BLTP2, BLTP3A, BLTP3B, BLTP3B-DT, BLVRA, BLVRB, BLZF1, BMAL1, BMAL2, BMERB1,
BMF, BMI1, BMP2K, BMP2K-DT, BMP3, BMP4, BMP6, BMP7, BMP8B, BMPER, BMPR1A, BMPR1B, BMPR2, BMS1, BMS1P4, BMS1P4-AGAP5, BNIP1, BNIP2, BNIP3, BNIP3L, BNIP3P26, BNIP3P31, BNIPL, BOC, BOD1,
BOD1L1, BOK, BOLA1, BOLA2P3, BOLA3, BOLA3-DT, BOP1, BORA, BORCS5, BORCS7, BORCS8, BPGM, BPHL, BPI, BPIFA4P, BPIFB4, BPIFB5P, BPNT1, BPTF, BRAF, BRAP, BRAT1, BRCA1, BRCA2, BRCC3,
BRD1, BRD10, BRD2, BRD3, BRD3OS, BRD4, BRD7, BRD8, BRD9, BRDT, BRF1, BRF2, BRI3, BRI3BP, BRICD5, BRIP1, BRIX1, BRK1, BRME1, BRMS1, BROX, BRPF1, BRPF3, BRSK1, BRSK2,
BRWD1, BRWD3, BSCL2, BSDC1, BSG, BSN, BSN-DT, BSPRY, BST1, BST2, BTAF1, BTBD1, BTBD10, BTBD18, BTBD19, BTBD2, BTBD3, BTBD7, BTBD8, BTBD9, BTC, BTD, BTF3, BTF3L4, BTG1,
BTG2, BTG2-DT, BTG3, BTK, BTLA, BTN2A1, BTN2A2, BTN2A3P, BTN3A1, BTN3A2, BTN3A3, BTNL12P, BTNL3, BTNL9, BTRC, BUB1, BUB1B, BUB3, BUD13, BUD13-DT, BUD23, BUD31, BX255925.1, BX284668.6, BX323046.1
